Organism: Homo sapiens
Source: ChEA3 tissue library, all tissues
Content: genes co-expressed with the factor in samples of this tissue

Co-expressed genes (300):
CHIA, RP11-29H23.7, CEACAM4, AP004290.1, BTN2A3P, TCF23, PKD1L2, RP11-242D8.3, ZNF8, RP11-111M22.2, USHBP1, SPATA6L, ZNF814, EFCAB3, OLA1P3, FAM228B, RP11-307A17.2, ZNF471, LDHAL6CP, AF241726.2, ZNF891, OPRD1, ZNF793, ZNF519, CATSPERG,
PDE6A, RPAP2, ASB3, KCNV1, CFAP97D1, ZBTB8B, CCDC122, MBD5, HEATR4, RP11-536C10.3, ZNF713, TMEM212, CDKL5, RP11-455G16.1, HTN1, INTU, ZBTB8A, ACOT11, MCF2L2, RP1-7G5.5, PCDHA4, CFAP69, TRAV12-3, AL023806.1, TIGD1,
KDM5A, POLN, INO80C, CLN5, AC006116.13, WDPCP, AF196972.3, ANKLE1, RGPD5, AP4S1, ZNF382, ZNF716, DAAM1, IGFL4, ZNF483, GTF2IP7, RP11-74M13.4, ZKSCAN3, PCDHGA8, ZNF674, ADAMTSL3, SPINK9, RP5-1000K24.2, NXNL2, F2RL3,
AP002962.1, RP11-515E23.1, FRK, YWHAQP5, KIAA2012, HINFP, WTIP, C4orf36, CCDC30, TSLIG3C, ZNF445, KIAA1328, KRT8P30, ZNF627, AL365202.1, RP3-468K18.7, RP11-226E21.4, C2orf92, TRBV24-1, TRIM73, RP11-10O17.1, ASPA, ZNF570, TMEM266, EPPIN,
EYS, AL645728.1, CTC-281F24.3, KCNA7, SCAI, AP003068.18, LHFPL5, COQ6, CCDC169, CRYZL1, FGF13, NPFFR1, HCAR1, STRC, CNR2, MPV17L, CTD-3018O17.6, C12orf60, FAM221A, BCAS4, ZNF665, ZNF200, ZNF383, ZNF670-ZNF695, CYB5R5,
PAAF1, FOXL2NB, AC156455.2, PAICSP3, TMEM213, SLC15A2, ZNF426, RP11-551L14.4, HELB, MIPOL1, GSTO2, ZC3H11D, ZNF280D, CEACAM22P, ZNF626, MED17, ZNF264, CCDC38, ZNF431, SPRYD4, RP11-153M7.3, CTD-2206N4.4, RP11-646I6.3, ZNF611, ARHGAP28,
SLFN12L, ZNF99, SLC35E3, ZNF419, ODF2L, C1orf167, FBXO27, CERS5, ERAS, LRCH3, TMEM182, DYNAP, LINC02898, C5AR2, RP4-635E18.9, HLA-L, ZNF470, RP11-386I23.1, AP006285.1, AP006285.2, SFXN2, ZNF283, ZNF785, TOGARAM2, FBXL2,
CRX, CCDC125, TRO, RAD51D, GPR137C, CA5B, ZNF773, ZNF568, UGGT2, ZNF714, RP11-680E19.1, PRDM5, ZNF774, FAM227A, NRDE2, DMAC2L, MTRFR, FBXO48, TTC7B, CATSPERB, FBXO15, ZNF587, TRBV19, GLUD1P3, TRAPPC2,
EPB41L4A, ZNF385C, ZNF667, PPP5D1P, PYDC1, LRIG2, GYG2P1, EIF3EP2, C2orf81, ADGRD2, ZSCAN30, N4BP2L2, ZNF26, TASL, SCART1, CATIP, CDC20B, NUGGC, ATXN3, RP5-1063M23.3, SLC44A5, CYSLTR1, MYCBPAP, ERVW-1, RP11-77H9.1,
CA5A, ZDHHC15, RP1-76C18.1, WNT9B, GLB1L3, TEX9, ACSF3, RP11-526A4.1, EFCAB5, EFCAB6, ZNF529, ZNF555, NOPCHAP1, PCDHB1, AC008072.1, OR7D2, PRR3, WHAMMP3, MDM4, BLOC1S6, C12orf76, IZUMO2, TPH2, PGBD2, TPRXL,
TMEM192, LINC02210, SAG, ZNF347, POU5F2, TMEM116, ZNF527, ZNF442, DDHD1, ZNF557, CCDC144CP, MEIOC, OR11A1, CTD-2554C21.2, ASTN2, SANBR, IPO5P1, ALG11, SUGT1, SLC6A20, RP11-15G8.1, LYRM7, COX18, NLRP8, FSIP2,
CSPG4P12, FAM241A, RPS6KA5, TOR1AIP2, OPA3, CIMIP5, AGO3, LINC00680, SPATA21, TCTN1, PCDHB13, PDCD6IPP2, ZBTB25, ZNF100, CFAP92, RP13-198D9.4, GUSBP5, CYP27C1, AKR1B15, SLC9A4, DGKE, SCLY, TTC34, WFDC1, RNFT2

Transcription factor: ZNF549 (zinc finger protein 549)
